postdeirid sensillum
Caenorhabditis elegans, Alliance of Genome Resources curated wild-type expression

posterior deirid sensillum. contains dopamine.

Identifier: WBbt:0005471
Parent terms: is a deirid sensillum
Child terms with annotated genes: postdeirid sensillum left (76); postdeirid sensillum right (76)

Genes expressed here (1):
- ari-1.1 (E3 ubiquitin-protein ligase ari-1.1): (Nematoda Life Stage, in situ reporter) PMID:16457801

Further genes annotated to more specific terms (76):
dyf-6, cat-2, ceh-88, pdf-1, zfh-2, F08G12.1, tiam-1, tub-1, fmi-1, asic-1, gpa-16, ceh-30, ida-1, alr-1, ceh-44, ceh-43, dat-1, ptr-10, inx-12, twk-46, sulp-2, unc-129, flp-14, bbs-1, ztf-6,
che-2, trp-4, mir-124, osm-12, ceh-20, unc-32, ceh-21, trpa-1, dyf-11, ceh-82, ceh-48, sax-3, ceh-89, ceh-58, gpa-18, unc-9, tsp-17, exc-7, atat-2, cat-1, arl-13, che-3, egl-36, srv-27, osm-6,
unc-62, lin-39, nas-3, pkc-1, mtm-9, mapk-15, bbs-2, ceh-38, tbb-4, hlh-13, tba-9, unc-73, bas-1, dop-2, hlh-25, ceh-41, tkr-1, ceh-39, efhc-1, unc-53, lin-29, bbs-8, inx-3, unc-115, ceh-100,
ceh-74
